Organism: Homo sapiens
Source: Enrichr library PFOCR Pathways 2023
Set type: genes read from a pathway figure of a published paper
Resource: https://pfocr.wikipathways.org/

Genes (9):
- TRAF3 (TNF receptor associated factor 3)
- ECSIT (ECSIT signaling integrator)
- MYD88 (MYD88 innate immune signal transduction adaptor)
- IRAK2 (interleukin 1 receptor associated kinase 2)
- TRAF6 (TNF receptor associated factor 6)
- IRAK4 (interleukin 1 receptor associated kinase 4)
- TAB2 (TGF-beta activated kinase 1 (MAP3K7) binding protein 2)
- TRAF4 (TNF receptor associated factor 4)
- TOLLIP (toll interacting protein)

Gene list: PMC6390351 F8
Study: PMC6390351
